# distal arthrogryposis type 2B

Organism: Mus musculus
Source: Alliance of Genome Resources disease annotations
Evidence codes: IEA electronic annotation

A distal arthrogryposis characterized by contractures of the distal joints of the limbs, triangular face, downslanting palpebral fissures, small mouth, and high arched palate.

Associated genes (3):
- Myh3 (myosin, heavy polypeptide 3, skeletal muscle, embryonic): implicated via orthology, IEA based on MYH3 (Hsa)
- Tpm2 (tropomyosin 2, beta): implicated via orthology, IEA based on TPM2 (Hsa)
- Tnnt3 (troponin T3, skeletal, fast): implicated via orthology, IEA based on TNNT3 (Hsa)

Further genes annotated to more specific terms (10):
- Myh1 (myosin, heavy polypeptide 1, skeletal muscle, adult)
- Myh6 (myosin, heavy polypeptide 6, cardiac muscle, alpha)
- Myh15 (myosin, heavy chain 15)
- Myh2 (myosin, heavy polypeptide 2, skeletal muscle, adult)
- Tnni2 (troponin I, skeletal, fast 2)
- Myh7b (myosin, heavy chain 7B, cardiac muscle, beta)
- Myh13 (myosin, heavy polypeptide 13, skeletal muscle)
- Myh8 (myosin, heavy polypeptide 8, skeletal muscle, perinatal)
- Myh7 (myosin, heavy polypeptide 7, cardiac muscle, beta)
- Myh4 (myosin, heavy polypeptide 4, skeletal muscle)

Identifier: DOID:0111599
Synonyms: arthrogryposis multiplex congenita, type 2B; DA2B; distal arthrogryposis multiplex congenita, type 2B; distal arthrogryposis multiplex congenita type II, with craniofacial abnormalities; Freeman-Sheldon syndrome variant; FSSV
Parent terms: is a Distal Arthrogryposis Type 2
Child terms with annotated genes: distal arthrogryposis type 2B1 (1); distal arthrogryposis type 2B2 (1); distal arthrogryposis type 2B3 (10)
